protein transporter activity
Xenopus tropicalis, Gene Ontology annotations

Directly binding to a specific protein and delivering it to a specific cellular location.

Identifier: GO:0140318
Parent terms: is a transporter activity
Child terms with annotated genes: transmembrane protein transporter activity (11)
Aspect: molecular function
Evidence codes: IBA biological aspect of ancestor

Genes annotated directly (2):
- timm10b (translocase of inner mitochondrial membrane 10 homolog B): enables, IBA
- timm9 (translocase of inner mitochondrial membrane 9 homolog): enables, IBA

Further genes annotated to more specific terms (11):
- tomm22 (translocase of outer mitochondrial membrane 22 homolog)
- sec61a1 (Sec61 translocon alpha 1 subunit)
- timm17a (translocase of inner mitochondrial membrane 17A)
- tomm70 (translocase of outer mitochondrial membrane 70)
- timm17b (translocase of inner mitochondrial membrane 17B)
- sec61g (SEC61 translocon gamma subunit)
- tomm40 (translocase of outer mitochondrial membrane 40 homolog)
- tomm40l (translocase of outer mitochondrial membrane 40 homolog-like)
- timm23 (translocase of inner mitochondrial membrane 23 homolog)
- tomm20 (translocase of outer mitochondrial membrane 20 homolog)
- sec62 (SEC62 homolog, preprotein translocation factor)
